Gene set: PMC7457273-13148 2020 916 MOESM5 ESM.xlsx-co-up PSEN2-N FUS-SYMBOL
Species: Homo sapiens
Database: Enrichr library Rummagene signatures
Study: PMC7457273
Set type: gene sets mined from supplementary tables of open-access papers
Resource: https://rummagene.com/

Labelled up (225):
CACTIN SMIM22 CGN TSACC SERTAD4 ZNF722 COL8A1 BMP2 CAPN3 MACC1 CHN2 KCNH8 COL14A1 RAPGEF5 CPT1B MAB21L3 ZNF208 EMILIN2 CPVL NPNT COBL IL7R MMP2 HSPA2 CAPN13
FOXD4L6 STAT5A C1QTNF3 GZMB GRID1 CHST9 SAMD4A CD3E ANGPT1 P2RX7 NTN1 SIGLEC1 TMEM71 TACR3 GLRA1 NRIP2 SHROOM4 PDK4 FAM222A CD68 TMC8 GZMK CST7 FAM13C ZNF506
BOK SHC4 PACRG GBP3 HCAR3 KLHL33 ZNF729 SGMS2 TMEM200B GFRA3 CR1L STPG4 OVOL3 GZMH PCBP2 PLPP2 DIO3 PLA2G1B FOXD4L5 RIPOR3 ZIC1 CD96 SRPK3 SPINK13 ST7
AZGP1 SIGLEC24P GIPR CR1 DNAJC22 UCKL1 GMNC PTPN22 FBXL19 CCDC160 GLI1 NIPAL4 TBXAS1 CLCA4 MYBL1 PGR LRRC32 PLD5 PCDHA3 ACTN3 CEP295NL BNC1 VCAN GBP1 WWTR1
INHBA SIGLECL1 ZNF486 NKX6-2 HHIP SLC5A11 ST3GAL5 ZNF679 ZNF735 SPOCK3 C1QTNF1 IGF2 CILP CNTNAP4 ZNF107 UBE2F CRP LRP2 FOXD4 SLCO1A2 OTUD7A OIT3 MFSD6 SPATA46 ADGRD1
GBX1 BCL2A1 ADAM12 HIC1 OSM TBC1D2 PRRG4 FOXD4L4 NFKBIZ GPRC5A DYSF FOXD4L1 C5AR1 P2RY10 ADARB2 VHL PLEKHG6 APOC4 TLE4 TAFA4 SCIMP IRAK3 CLEC5A MLANA IRS4
KLHL32 FHDC1 CNDP1 ITGA10 GABRR1 LIN28A EPN2 PRR5L ZNF32 PRLR ZNF91 ACAN FZD5 MMRN1 EGLN2 IL1R2 RNF152 GJA4 ZIC4 AREG APOBR SEMA6A KCNJ2 JAML CDCP1
FOXD4L3 CD48 LRRC63 MYO18A GBP2 LRG1 IL2RG FMO2 ADRA2B NKX6-1 STARD8 IRF8 GABRQ MTUS1 HCAR2 TMTC2 WDFY4 B3GNT3 SLC6A12 FNDC7 TBX15 SLC45A2 SOX2 SLCO3A1 TNR
HEPHL1 SLX4IP RANBP2 FGD2 CD300E ASPA CPQ F10 TLR2 NOS3 ADAMTSL3 SACK1E TTLL7 TMEM235 SLC6A1 SH3BP5 CCDC54 DMRT2 CARD11 ANO4 CYP19A1 NFE2 TMCC3 ZNF99 LMF1
